positive regulation of interleukin-18-mediated signaling pathway
Rattus norvegicus, Gene Ontology annotations

Any process that activates or increases the frequency, rate or extent of interleukin-18-mediated signaling pathway.

Identifier: GO:2000494
Synonyms: positive regulation of interleukin-18-mediated signalling pathway
Parent terms: is a positive regulation of cytokine-mediated signaling pathway; is a regulation of interleukin-18-mediated signaling pathway
Regulates: positively regulates interleukin-18-mediated signaling pathway
Aspect: biological process
Evidence codes: IEA electronic annotation; ISO sequence orthology; ISS sequence or structural similarity

Genes annotated directly (3):
- Ticam2 (TIR domain containing adaptor molecule 2): involved in, IEA; ISO
- Casp4 (caspase 4): involved in, ISO
- Nlrp6 (NLR family, pyrin domain containing 6): involved in, ISS; ISO
